Organism: Gallus gallus
Source: Gene Ontology annotations
Aspect: molecular function
Evidence codes: IBA biological aspect of ancestor; IEA electronic annotation

Genes annotated directly (2):
- TXNRD3 (thioredoxin reductase 3): enables, IBA
- GSR: enables, IEA; IBA

GO term: glutathione-disulfide reductase (NADPH) activity
Catalysis of the reaction: 2 glutathione + NADP+ = glutathione disulfide + NADPH + H+.
Identifier: GO:0004362
Synonyms: glutathione reductase activity; glutathione-disulfide reductase (NADP) activity; glutathione-disulfide reductase activity; glutathione-disulphide reductase activity
Parent terms: is a glutathione disulfide oxidoreductase activity; is a antioxidant activity; is a oxidoreductase activity, acting on a sulfur group of donors, NAD(P) as acceptor
